calcium activated galactosylceramide scrambling
Mus musculus, Gene Ontology annotations

The movement of a population of galactosylceramide molecules from one leaflet of the plasma membrane bilayer to the opposite leaflet as a result of a calcium stimulus.

Identifier: GO:0061591
Parent terms: is a calcium activated phospholipid scrambling
Aspect: biological process
Evidence codes: IDA direct assay

Genes annotated directly (5):
- Ano3 (anoctamin 3): acts upstream of or within, IDA (occurs in fetal thymocyte) PMID:23532839
- Ano4 (anoctamin 4): acts upstream of or within, IDA (occurs in fetal thymocyte) PMID:23532839
- Ano6 (anoctamin 6): acts upstream of or within, IDA (occurs in fetal thymocyte) PMID:23532839
- Ano7 (anoctamin 7): acts upstream of or within, IDA (occurs in fetal thymocyte) PMID:23532839
- Ano9 (anoctamin 9): acts upstream of or within, IDA (occurs in fetal thymocyte) PMID:23532839
